Organism: Homo sapiens
Source: Harmonizome dataset HMDB Metabolites of Enzymes
Set type: metabolite
Association: protein-metabolite associations by manual literature curation
Measurement: association by literature curation

Genes (34):
CD36 APOC3 MOGAT2 MGLL PNPLA3 CPT1A CES1 APOA5 PNLIP DGAT1 P4HB CPT2 MOGAT1 CPT1B CEL PNPLA4 APOA1 DGAT2 APOA4 PNLIPRP2 LIPG PLB1 LPL APOB LIPE
MOGAT3 PNLIPRP1 LIPC SLC27A1 LIPF LIPA APOE CETP MTTP

Gene set: TG(18:3(9Z,12Z,15Z)/18:2(9Z,12Z)/18:4(6Z,9Z,12Z,15Z))
Link: http://www.hmdb.ca/metabolites/HMDB55254
